# snoRNA 3'-end processing (GO:0031126)

Organism: Caenorhabditis elegans
Source: WormEnrichr library GO Biological Process 2018
Set type: genes annotated to a Gene Ontology biological process

Genes (10):
exos-3, cpsf-3, fib-1, exos-4.2, gld-4, crn-5, exos-2, exos-4.1, dkc-1, C06E1.9
